# negative regulation of MAP kinase activity

Organism: Homo sapiens
Source: Harmonizome dataset GO Biological Process Annotations 2025
Set type: biological process
Association: gene-biological process associations from curated gene annotations
Measurement: association by literature curation

Any process that stops, prevents, or reduces the frequency, rate or extent of MAP kinase activity. (Gene Ontology, GO_0043407)

Genes (32):
CDK5RAP3, DUSP12, PAQR3, PTPN1, INPP5K, RGS14, IRAK3, AGXT, CD300A, MAPK8IP1, GSTP1, STK38, DUSP7, IL1B, SERPINB3, UCHL1, DAB2IP, DNAJA1, RGS2, ADIPOQ, PTPRJ, DEFB114, HYAL2, NPPA, PDCD4,
APOE, LYN, AIDA, ZNF675, HIPK3, PTPN22, DUSP19

Link: http://amigo.geneontology.org/amigo/term/GO:0043407
